Organism: Homo sapiens
Source: Harmonizome dataset COMPARTMENTS Text-mining Protein Localization Evidence Scores
Set type: cellular component
Association: protein-cellular component associations from automated text-mining of biomedical literature
Measurement: association by text-mining

Genes (8):
- SEPHS1 (selenophosphate synthetase 1)
- SELENOS (selenoprotein S)
- GPR162 (G protein-coupled receptor 162)
- ACO2 (aconitase 2)
- TXN (thioredoxin)
- GPX5 (glutathione peroxidase 5)
- GPX4 (glutathione peroxidase 4)
- GPX1 (glutathione peroxidase 1)

Gene list: glycine reductase complex
Complex that possesses glycine reductase activity; usually comprises three subunits, of which two are selenoproteins; the subunits are typically designated selenoprotein A, selenoprotein B and protein C. (Gene Ontology, GO_0030700)
